COPI coating of Golgi vesicle
Danio rerio, Gene Ontology annotations

The addition of COPI proteins and adaptor proteins to Golgi membranes during the formation of transport vesicles, forming a vesicle coat.

Identifier: GO:0048205
Synonyms: COPI coating of Golgi-derived vesicle
Parent terms: is a Golgi transport vesicle coating; part of COPI-coated vesicle budding
Aspect: biological process
Evidence codes: IBA biological aspect of ancestor

Genes annotated directly (1):
- arfgap2 (ARF GTPase activating protein 2): involved in, IBA
